Organism: Caenorhabditis elegans
Source: Alliance of Genome Resources curated wild-type expression

Genes expressed here (3):
- egl-18 (Putative transcription factor egl-18): (Nematoda Life Stage, in situ reporter) PMID:11532911
- elt-6 (Transcription factor elt-6): (Nematoda Life Stage, in situ reporter) PMID:11532911
- lim-4 (LIM/homeobox protein lim-4): (Nematoda Life Stage, in situ reporter) PMID:16168406

Structure: ABalpppppa
embryonic cell
Identifier: WBbt:0006638
Parent terms: is a embryonic cell
